ionic stress resistance: decreased (calcium(2+))
Saccharomyces cerevisiae S288C, Saccharomyces Genome Database phenotype annotations

Parent terms: is a ionic stress resistance: decreased

Genes whose perturbation gives this phenotype (6):
- YPT7 (Rab family GTPase YPT7): null, classical genetics PMID:11069774
- CCZ1 (Ccz1p): null, classical genetics PMID:11069774
- RRD1 (peptidylprolyl isomerase RRD1): null, classical genetics PMID:10660069
- PTC1 (type 2C protein phosphatase PTC1): null, classical genetics PMID:25088474
- VPS9 (guanine nucleotide exchange factor VPS9): null, classical genetics PMID:22748138
- VCX1 (Vcx1p): null, classical genetics PMID:8628289
